PDIA5
Homo sapiens, Enrichr library BioPlex 2017

Set type: proteins that physically interact with the named protein or belong to its complex
Resource: http://bioplex.hms.harvard.edu/

Genes (14):
- ADPGK (ADP dependent glucokinase)
- ANTXR1 (ANTXR cell adhesion molecule 1)
- CCL14 (C-C motif chemokine ligand 14)
- CCL22 (C-C motif chemokine ligand 22)
- CNPY2 (canopy FGF signaling regulator 2)
- CUTA (cutA divalent cation tolerance homolog)
- FUCA1 (alpha-L-fucosidase 1)
- LGMN (legumain)
- LOC554223
- MUCL1 (mucin like 1)
- NENF (neudesin neurotrophic factor)
- RNASET2 (ribonuclease T2)
- TRDN (triadin)
- WFDC2 (WAP four-disulfide core domain 2)
